# L-methionine:oxo-acid transaminase activity

Organism: Saccharomyces cerevisiae S288C
Source: Gene Ontology annotations
Aspect: molecular function
Evidence codes: IEA electronic annotation

Catalysis of the reaction: a 2-oxocarboxylate + L-methionine = 4-methylsulfanyl-2-oxobutanoate + an L-alpha-amino acid.

Genes annotated directly: enables, IEA (4):
ARO9 BAT1 ARO8 BAT2

Identifier: GO:0010326
Synonyms: methionine-oxo-acid transaminase activity
Parent terms: is a amino acid transaminase activity
